Organism: Macaca mulatta
Source: Gene Ontology annotations
Aspect: molecular function
Evidence codes: IEA electronic annotation

Genes annotated directly (1):
- UGDH: enables, IEA

GO term: UDP-glucose 6-dehydrogenase activity
Catalysis of the reaction: H2O + 2 NAD+ + UDP-alpha-D-glucose = 3 H+ + 2 NADH + UDP-alpha-D-glucuronate.
Identifier: GO:0003979
Parent terms: is a oxidoreductase activity, acting on the CH-OH group of donors, NAD or NADP as acceptor
